# rauwolscine

Organism: Homo sapiens
Source: Probes & Drugs

Targets (21):
- HTR2B (5-hydroxytryptamine receptor 2B): antagonist; biochemical pActivity 8.4
- ADRA1D (adrenoceptor alpha 1D): biochemical pActivity 5.89
- SIGMAR1 (sigma receptor chaperone 1): biochemical pActivity 5.56
- FBXO3 (F-box protein 3): biochemical pActivity 4.85
- ADRA2C (adrenoceptor alpha 2C): biochemical pActivity 8.65; cellular pActivity 9.4
- CACNA1C (calcium voltage-gated channel subunit alpha1 C): biochemical pActivity 7.4
- PMP22 (peripheral myelin protein 22): biochemical pActivity 4.12
- ADORA2B (adenosine A2b receptor): biochemical pActivity 7.44
- HTR6 (5-hydroxytryptamine receptor 6): biochemical pActivity 6.23
- BCHE (butyrylcholinesterase): biochemical pActivity 4.86
- HTR1A (5-hydroxytryptamine receptor 1A): biochemical pActivity 7.4
- HTR7 (5-hydroxytryptamine receptor 7): biochemical pActivity 6.48
- ADRA2A (adrenoceptor alpha 2A): antagonist; biochemical pActivity 8.6; cellular pActivity 8.17
- HTR1D (5-hydroxytryptamine receptor 1D): antagonist; biochemical pActivity 7.8
- ADRA2B (adrenoceptor alpha 2B): biochemical pActivity 8.65; cellular pActivity 9.4
- HTR1B (5-hydroxytryptamine receptor 1B): antagonist; biochemical pActivity 6.95
- HTR1E (5-hydroxytryptamine receptor 1E): antagonist; biochemical pActivity 5.45
- ADRA1B (adrenoceptor alpha 1B): biochemical pActivity 5.89
- ADRA1A (adrenoceptor alpha 1A): biochemical pActivity 5.89
- HRH1 (histamine receptor H1): biochemical pActivity 5.24
- BLM (BLM RecQ like helicase): biochemical pActivity 4.7
